Organism: Xenopus laevis
Source: Gene Ontology annotations
Aspect: biological process
Evidence codes: IEA electronic annotation

Genes annotated directly: acts upstream of or within, IEA (12):
- nme7.S (NME/NM23 family member 7 S homeolog)
- nme4.L (NME/NM23 nucleoside diphosphate kinase 4 L homeolog)
- nme3.L (NME/NM23 nucleoside diphosphate kinase 3 L homeolog)
- nme9.L (NME/NM23 family member 9 L homeolog)
- nme3.S (NME/NM23 nucleoside diphosphate kinase 3 S homeolog)
- nme5.L (NME/NM23 family member 5 L homeolog)
- nme7.L (NME/NM23 family member 7 L homeolog)
- nme6.S (NME/NM23 nucleoside diphosphate kinase 6 S homeolog)
- nme2.S (NME/NM23 nucleoside diphosphate kinase 2 S homeolog)
- nme4.S (NME/NM23 nucleoside diphosphate kinase 4 S homeolog)
- nme2.L (NME/NM23 nucleoside diphosphate kinase 2 L homeolog)
- nme6.L (NME/NM23 nucleoside diphosphate kinase 6 L homeolog)

GO term: UTP biosynthetic process
The chemical reactions and pathways resulting in the formation of UTP, uridine (5'-)triphosphate.
Identifier: GO:0006228
Synonyms: UTP anabolism; UTP biosynthesis; UTP formation; UTP synthesis
Parent terms: is a nucleoside triphosphate biosynthetic process; is a pyrimidine ribonucleoside triphosphate biosynthetic process; is a pyrimidine ribonucleotide biosynthetic process; is a UTP metabolic process
